GO term: negative regulation of oxidative stress-induced neuron intrinsic apoptotic signaling pathway
Species: Macaca mulatta
Database: Gene Ontology annotations
Description: Any process that stops, prevents or reduces the frequency, rate or extent of oxidative stress-induced neuron intrinsic apoptotic signaling pathway.
Identifier: GO:1903377
Synonyms: down regulation of neuron intrinsic apoptotic signaling pathway in response to oxidative stress; down-regulation of neuron intrinsic apoptotic signaling pathway in response to oxidative stress; downregulation of neuron intrinsic apoptotic signaling pathway in response to oxidative stress; negative regulation of neuron intrinsic apoptotic signaling pathway in response to oxidative stress; negative regulation of oxidative stress-induced neuron apoptosis
Parent terms: is a negative regulation of neuron apoptotic process; is a negative regulation of oxidative stress-induced intrinsic apoptotic signaling pathway; is a regulation of oxidative stress-induced neuron intrinsic apoptotic signaling pathway
Regulates: negatively regulates neuron intrinsic apoptotic signaling pathway in response to oxidative stress
Child terms with annotated genes: negative regulation of hydrogen peroxide-induced neuron intrinsic apoptotic signaling pathway (3)
Aspect: biological process
Evidence codes: IEA electronic annotation

Genes annotated directly: involved in, IEA (10):
- HIF1A (hypoxia inducible factor 1 subunit alpha)
- CTNNB1 (catenin beta 1)
- NONO (non-POU domain containing octamer binding)
- PARK7 (Parkinsonism associated deglycase)
- WNT1 (Wnt family member 1)
- ATF4 (activating transcription factor 4)
- PYCR1 (pyrroline-5-carboxylate reductase 1)
- PRKN (parkin RBR E3 ubiquitin protein ligase)
- PINK1 (PTEN induced kinase 1)
- IL10 (interleukin 10)

Further genes annotated to more specific terms (1):
- AKT1 (AKT serine/threonine kinase 1)
